Antigen Processing and Presentation of Peptide Antigen via MHC Class Ib (GO:0002428)
Homo sapiens, Enrichr library GO Biological Process 2026

Set type: genes annotated to a Gene Ontology biological process
Resource: http://www.geneontology.org/

Genes (15):
- HFE (homeostatic iron regulator)
- ULBP1 (UL16 binding protein 1)
- ULBP3 (UL16 binding protein 3)
- AZGP1 (alpha-2-glycoprotein 1, zinc-binding)
- HLA-G (major histocompatibility complex, class I, G)
- RAET1L (retinoic acid early transcript 1L)
- RAET1G (retinoic acid early transcript 1G)
- HLA-C (major histocompatibility complex, class I, C)
- HLA-F (major histocompatibility complex, class I, F)
- HLA-B (major histocompatibility complex, class I, B)
- B2M (beta-2-microglobulin)
- RAET1E (retinoic acid early transcript 1E)
- HLA-A (major histocompatibility complex, class I, A)
- ULBP2 (UL16 binding protein 2)
- HLA-E (major histocompatibility complex, class I, E)
